Organism: Homo sapiens
Source: Probes & Drugs

Targets (6):
- F10 (coagulation factor X): biochemical pActivity 6.24
- F2 (coagulation factor II, thrombin): biochemical pActivity 5.57
- PLAT (plasminogen activator, tissue type): biochemical pActivity 5.62
- PLAU (plasminogen activator, urokinase): biochemical pActivity 6.55
- PLG (plasminogen): biochemical pActivity 5.5
- PRSS1 (serine protease 1): biochemical pActivity 5.48

Compound: CRA-9334
